Relations of Homo sapiens CFAP77 in curated interaction databases, through Pathway Commons

CFAP77 interacts with HSPA8 (BioGRID) [PMID 33961781]; RPL7A (IntAct/BioGRID) [PMID 30021884]; SERPINA12 (BioGRID) [PMID 33961781]; TCF4 (IntAct/BioGRID) [PMID 25416956]; TUBA3C (IntAct/BioGRID) [PMID 26186194, 28514442, 33961781]; TUBA3D (IntAct) [PMID 28514442].